Gene set: RBBP4
Species: Homo sapiens
Database: Enrichr library huMAP
Set type: proteins that physically interact with the named protein or belong to its complex
Resource: http://proteincomplexes.org/

Genes (11):
ASF1B, CDK2AP1, CHD4, CHD5, GATAD2A, GATAD2B, HDAC2, MBD2, MBD3, MTA3, NT5C2
